microRNA: rno-miR-21-3p
Species: Rattus norvegicus
Database: miRDB v6.0
Method: targets predicted by MirTarget, scored from 50 to 100; a score above 80 is most likely real

Predicted targets, score 80 to 90 (61):
- Abcg8 (ATP binding cassette subfamily G member 8)
- Angel2 (angel homolog 2)
- Appbp2 (amyloid beta precursor protein binding protein 2)
- Arf3 (ARF GTPase 3)
- Calm1 (calmodulin 1)
- Canx (calnexin)
- Cdk17 (cyclin-dependent kinase 17)
- Cep104 (centrosomal protein 104)
- Chp1 (calcineurin-like EF-hand protein 1)
- Col16a1 (collagen type XVI alpha 1 chain)
- Copg2 (coat protein complex I subunit gamma 2)
- Cul5 (cullin 5)
- Cyp51 (cytochrome P450, family 51)
- Dcun1d4 (defective in cullin neddylation 1 domain containing 4)
- Drd1 (dopamine receptor D1)
- Etv1 (ETS variant transcription factor 1)
- Fam120a (family with sequence similarity 120 member A)
- Fez2 (fasciculation and elongation protein zeta 2)
- Gpr149 (G protein-coupled receptor 149)
- Hnrnpa3 (heterogeneous nuclear ribonucleoprotein A3)
- Il6st (interleukin 6 cytokine family signal transducer)
- Irf4 (interferon regulatory factor 4)
- Klf5 (KLF transcription factor 5)
- Lgr4 (leucine-rich repeat-containing G protein-coupled receptor 4)
- Megf10 (multiple EGF-like domains 10)
- Mrrf (mitochondrial ribosome recycling factor)
- Neto1 (neuropilin and tolloid like 1)
- Nrip1 (nuclear receptor interacting protein 1)
- Pcdha4 (protocadherin alpha 4)
- Pced1b (PC-esterase domain containing 1B)
- Pdxdc1 (pyridoxal-dependent decarboxylase domain containing 1)
- Pigr (polymeric immunoglobulin receptor)
- Pik3ca (phosphatidylinositol-4,5-bisphosphate 3-kinase, catalytic subunit alpha)
- Pja2 (praja ring finger ubiquitin ligase 2)
- Plag1 (PLAG1 zinc finger)
- Polq (DNA polymerase theta)
- Ppp1r3c (protein phosphatase 1, regulatory subunit 3C)
- Prkd3 (protein kinase D3)
- Prpf38b (pre-mRNA processing factor 38B)
- Ptpn12 (protein tyrosine phosphatase, non-receptor type 12)
- Rab33b (RAB33B, member RAS oncogene family)
- Rab7a (RAB7A, member RAS oncogene family)
- Rbm5 (RNA binding motif protein 5)
- Rdx (radixin)
- Slc7a3 (solute carrier family 7 member 3)
- Smurf2 (SMAD specific E3 ubiquitin protein ligase 2)
- Snca (synuclein alpha)
- Srgn (serglycin)
- Srsf6 (serine and arginine rich splicing factor 6)
- Ssh2 (slingshot protein phosphatase 2)
- Stx6 (syntaxin 6)
- Tceal9 (transcription elongation factor A like 9)
- Tesk2 (testis associated actin remodelling kinase 2)
- Tm6sf1 (transmembrane 6 superfamily member 1)
- Tmem47 (transmembrane protein 47)
- Tmem60 (transmembrane protein 60)
- Tyro3 (TYRO3 protein tyrosine kinase)
- Ube2g2 (ubiquitin-conjugating enzyme E2G 2)
- Usp9x (ubiquitin specific peptidase 9, X-linked)
- Wipf1 (WAS/WASL interacting protein family, member 1)
- Zfyve28 (zinc finger FYVE-type containing 28)

Predicted targets, score 90 to 100 (32):
- Ankib1 (ankyrin repeat and IBR domain containing 1)
- Ap3m1 (adaptor related protein complex 3 subunit mu 1)
- Atp6v1a (ATPase H+ transporting V1 subunit A)
- Calb1 (calbindin 1)
- Cherp (calcium homeostasis endoplasmic reticulum protein)
- Cstf2 (cleavage stimulation factor subunit 2)
- Elavl2 (ELAV like RNA binding protein 2)
- Epha5 (EPH receptor A5)
- Hmg20a (high mobility group 20A)
- Inpp1 (inositol polyphosphate-1-phosphatase)
- Kif26b (kinesin family member 26B)
- Map2k3 (mitogen activated protein kinase kinase 3)
- Marf1 (meiosis regulator and mRNA stability factor 1)
- Mat2b (methionine adenosyltransferase 2 non-catalytic beta subunit)
- Med21 (mediator complex subunit 21)
- Naa50 (N(alpha)-acetyltransferase 50, NatE catalytic subunit)
- Nck1 (NCK adaptor protein 1)
- Oaz1 (ornithine decarboxylase antizyme 1)
- Paf1 (PAF1 component of Paf1/RNA polymerase II complex)
- Pcdh9 (protocadherin 9)
- Pcmtd1 (protein-L-isoaspartate (D-aspartate) O-methyltransferase domain containing 1)
- Pdgfrb (platelet derived growth factor receptor beta)
- Pdhb (pyruvate dehydrogenase E1 subunit beta)
- Ppig (peptidylprolyl isomerase G)
- Slc7a14 (solute carrier family 7, member 14)
- Srsf2 (serine and arginine rich splicing factor 2)
- Tfg (trafficking from ER to golgi regulator)
- Thap12 (THAP domain containing 12)
- Tra2a (transformer 2 alpha)
- Uxs1 (UDP-glucuronate decarboxylase 1)
- Vapa (VAMP associated protein A)
- Zfpm2 (zinc finger protein, multitype 2)

Transcript models since retired from RefSeq, score 80 or more (4):
NM_001108102, NM_001106690, NM_001108189, NM_001108994
